# WAY-354053

Organism: Homo sapiens
Source: Probes & Drugs

Targets (4):
- FBXO3 (F-box protein 3): biochemical pActivity 4.7
- KDM4E (lysine demethylase 4E): biochemical pActivity 4.6
- MAPT (microtubule associated protein tau): biochemical pActivity 4.9
- POLB (DNA polymerase beta): biochemical pActivity 4.1
